folic acid-containing compound biosynthetic process
Nakaseomyces glabratus CBS 138, Gene Ontology annotations

The chemical reactions and pathways resulting in the formation of folic acid and its derivatives.

Identifier: GO:0009396
Synonyms: folate and derivative biosynthesis; folate and derivative biosynthetic process; folate-containing compound biosynthesis; folate-containing compound biosynthetic process; folic acid and derivative biosynthesis; folic acid and derivative biosynthetic process
Parent terms: is a folic acid-containing compound metabolic process; is a modified amino acid biosynthetic process; is a pteridine-containing compound biosynthetic process
Child terms with annotated genes: tetrahydrofolate biosynthetic process (4); folic acid biosynthetic process (1)
Aspect: biological process
Evidence codes: IEA electronic annotation

Genes annotated directly (2):
- CAGL0J07920g: acts upstream of or within, IEA
- MET7 (tetrahydrofolate synthase): acts upstream of or within, IEA

Further genes annotated to more specific terms (4):
CAGL0F08503g, CAGL0K00913g, SHM1, SHM2
